# 20035976-Figure1B

Organism: Homo sapiens
Source: Harmonizome dataset GeneSigDB Published Gene Signatures
Set type: PubMedID
Association: gene-PubMedID associations by PubMedID of publication reporting gene signature
Measurement: association by data aggregation

Genes (25):
BMP10, BMP5, BMP8B, BST2, BMPR2, BMP15, UBL7, BMP4, IBSP, OTP, PRG2, BMP7, ALPL, SPP1, BMP8A, BMPR1B, BMP1, MEPE, BMP3, POSTN, BST1, BMPR1A, BMP6, BGLAP, BMP2

Study: PMID:20035976
Link: http://genesigdb.org/genesigdb/signaturedetail.jsp?signatureId=20035976-Figure1B
